# pupal DN period neuron

Organism: Drosophila melanogaster
Source: Alliance of Genome Resources curated wild-type expression

A Per (FBgn0003068) expressing neuron that is located in a dorsoanterior cluster in the pupal brain.

Genes expressed here (1):
- Clk (Clock): (pupal stage P7, in situ reporter) PMID:26041931; (pupal stage P6, in situ reporter) PMID:26041931

Further genes annotated to more specific terms (2):
per tim

Identifier: FBbt:00100186
Parent terms: is a CNS neuron; is a pupal pacemaker neuron; part of pupal central nervous system
Child terms with annotated genes: pupal DN1 period neuron (2); pupal DN2 period neuron (2); pupal DN3 period neuron (2)
